regulation of actin cytoskeleton organization (GO:0032956)
Drosophila melanogaster, FlyEnrichr library GO Biological Process GeneRIF Predicted zscore

Set type: genes predicted for the term from their co-expression with genes already linked to it

Genes (16):
- Pak3 (Pak3)
- Akt (Akt kinase)
- Klp61F (Kinesin-like protein at 61F)
- Kat60 (Katanin 60)
- cmet (CENP-meta)
- kto (kohtalo)
- Cdc42 (Cell division cycle 42)
- scny (scrawny)
- Map205 (Microtubule-associated protein 205)
- pds5 (precocious dissociation of sisters 5)
- SMC1 (Structural maintenance of chromosomes 1)
- Ge-1 (Ge-1)
- Iswi (Imitation SWI)
- Spc105R (Spc105-related)
- Akap200 (A kinase anchor protein 200)
- Vang (Van Gogh)
